Organism: Xenopus laevis
Source: Alliance of Genome Resources disease annotations
Evidence codes: IEA electronic annotation

Associated genes (4):
- tgfb1.S (transforming growth factor beta 1 S homeolog): implicated via orthology, IEA based on TGFB1 (Hsa)
- tgfb1.L (transforming growth factor beta 1 L homeolog): implicated via orthology, IEA based on TGFB1 (Hsa)
- hmox1.L (heme oxygenase 1 L homeolog): marker via orthology, IEA based on HMOX1 (Hsa)
- hmox1.S (heme oxygenase 1 S homeolog): marker via orthology, IEA based on HMOX1 (Hsa)

Disease: berylliosis
A pneumoconiosis that involves allergic response located in lungs caused by inhalation of beryllium compounds.
Identifier: DOID:10322
Synonyms: beryllioses; beryllium disease; beryllium poisoning
Parent terms: is a respiratory allergy; is a pneumoconiosis
